retromer, cargo-selective complex
Canis lupus familiaris, Gene Ontology annotations

The trimeric subcomplex of the retromer, believed to be closely associated with the membrane. This trimeric complex is responsible for recognizing and binding to cargo molecules. The complex comprises three Vps proteins in both yeast and mammalian cells: Vps35p, Vps29p, and Vps26p in yeast, and VPS35, VPS29 and VPS26A or VPS26B in mammals.

Identifier: GO:0030906
Synonyms: cargo-selective retromer subcomplex; retromer complex, inner shell; retromer CSC; retromer, cargo recognition complex; retromer, CRC
Parent terms: is a membrane protein complex; part of retromer complex
Aspect: cellular component
Evidence codes: IBA biological aspect of ancestor; IEA electronic annotation

Genes annotated directly (3):
- VPS26B (VPS26, retromer complex component B): part of, IBA
- VPS35 (VPS35 retromer complex component): part of, IEA
- A0A8I3PEM5: part of, IBA
